regulation of synaptic plasticity by receptor localization to synapse
Danio rerio, Gene Ontology annotations

Any process that modulates synaptic plasticity, the ability of synapses to change as circumstances require, via receptor localization to the synapse, the junction between a nerve fiber of one neuron and another neuron or muscle fiber or glial cell. Processes may include receptor transport to, and/or maintenance at, the synapse.

Identifier: GO:1900383
Synonyms: regulation of synaptic plasticity by receptor localisation to synapse
Parent terms: is a receptor localization to synapse
Aspect: biological process
Evidence codes: IBA biological aspect of ancestor

Genes annotated directly (1):
- anks1b (ankyrin repeat and sterile alpha motif domain containing 1B): involved in, IBA
